NAD(P)HX epimerase activity
Homo sapiens, Gene Ontology annotations

Catalysis of the reactions: (6R)-NADHX = (6S)-NADHX and (6R)-NADPHX = (6S)-NADPHX.

Identifier: GO:0052856
Parent terms: is a racemase and epimerase activity
Aspect: molecular function
Evidence codes: EXP inferred from experiment; IBA biological aspect of ancestor; IEA electronic annotation

Genes annotated directly (2):
- NAXE (NAD(P)HX epimerase): enables, EXP PMID:27616477; IEA; IBA
- YJEFN3 (YjeF N-terminal domain containing 3): enables, IBA
